Organism: Homo sapiens
Source: Probes & Drugs

Targets (7):
- ALOX5 (arachidonate 5-lipoxygenase): biochemical pActivity 5.82
- CNR1 (cannabinoid receptor 1): biochemical pActivity 5.86
- CNR2 (cannabinoid receptor 2): biochemical pActivity 7.11; cellular pActivity 7.36
- GABRA1 (gamma-aminobutyric acid type A receptor subunit alpha1): cellular pActivity 4.57
- GABRB2 (gamma-aminobutyric acid type A receptor subunit beta2): cellular pActivity 4.57
- PTGS1 (prostaglandin-endoperoxide synthase 1): biochemical pActivity 7.0
- PTGS2 (prostaglandin-endoperoxide synthase 2): biochemical pActivity 7.22

Compound: METHYLHONOKIOL
